Organism: Homo sapiens
Source: Rat Genome Database Pathway Ontology annotations
Evidence codes: IEA electronic annotation; ISO sequence orthology; ISS sequence or structural similarity

Genes annotated directly (3):
- SHC1 (SHC adaptor protein 1): ISS PMID:12837289
- ERBB2 (erb-b2 receptor tyrosine kinase 2): ISO PMID:16168116
- TSC2 (TSC complex subunit 2): ISO PMID:14612383

Genes annotated directly: IEA from KEGG (267):
MAP4K3, CACNB4, RPS6KA1, HSPA8, RASGRP4, MAPK8IP1, FGFR4, MAP2K7, DUSP9, CACNG1, FGF5, PPP3CB, PRKCA, MAPK8IP2, MAPKAPK2, DUSP16, CACNA1B, ATF2, NR4A1, CACNA1H, NRAS, TGFBR2, PPP3CC, CASP3, MAPK12,
MAP2K1, CACNB3, RAP1B, RAP1A, ECSIT, DUSP8, CACNA1A, FGF10, SRF, MAPK9, FGF17, NTRK1, TGFB2, STMN1, PDGFB, EGF, CD14, HSPA1L, MKNK1, CACNG8, CACNA1E, IKBKG, NTRK2, FLNC, STK4,
MAPK3, NGF, RASA2, TGFB3, DUSP5, PTPRR, CACNG7, FGF1, HSPA2, BRAF, FOS, PAK1, MAP3K14, JUND, LAMTOR3, FGF23, FGF6, RPS6KA6, FGF14, DUSP7, MAP3K5, STK3, DUSP6, FGF11, MAP3K11,
PLA2G3, MAP3K4, CACNA1S, MAPKAPK5, PRKCB, ARRB2, FGF21, MECOM, DUSP1, FGF4, DUSP3, RELB, MAX, FAS, PPP3R2, SOS1, PRKACB, FGF12, MAP3K1, EGFR, MAP3K7, PLA2G5, MKNK2, NFKB1, TP53,
BDNF, RPS6KA4, TGFBR1, DUSP10, SOS2, DDIT3, TAB2, PLA2G4A, TAOK1, DAXX, PRKACA, PLA2G4B, ARRB1, PPP3R1, RAC2, PPM1B, RRAS2, GADD45A, PPM1A, MAPK13, DUSP2, PLA2G10, RAF1, RAC3, FGFR1,
MAP3K3, CRK, DUSP4, FLNB, KRAS, FGF9, CACNA1I, MAP3K20, IL1R2, HRAS, CACNA1F, GRB2, JUN, HSPA6, MAPK7, FGF2, CACNB2, CHUK, PDGFRA, PRKCG, RELA, PLA2G12B, DUSP14, FGFR2, MAPT,
RASGRF2, PLA2G2A, CDC42, RASGRF1, MAP2K2, JMJD7-PLA2G4B, FGF13, CACNA2D4, FGF7, HSPB1, PPP5C, GADD45B, ATF4, MRAS, CHP2, DUSP22, MAPKAPK3, CACNG2, TAB1, MAP3K6, IKBKB, FGF20, FGF18, PAK2, IL1B,
AKT3, RPS6KA2, ELK1, MAP4K2, NFATC2, CACNA1C, FGFR3, CACNA1G, MEF2C, PLA2G2D, TRAF6, MAPK10, PLA2G4E, FASLG, CACNG4, PDGFA, TAOK3, CACNG3, NTF4, MAP4K4, PTPN7, RAPGEF2, FGF16, MAP3K2, PLA2G2E,
MAP3K8, MAP3K13, RAC1, TNF, RRAS, CACNA2D3, MYC, FLNA, CACNA2D2, CDC25B, RASA1, FGF3, CACNG6, AKT2, MOS, PTPN5, IL1A, GADD45G, CRKL, PLA2G2C, HSPA1A, PLA2G1B, PPP3CA, NTF3, MAP2K6,
RASGRP3, MAPK1, FGF19, NFKB2, PLA2G2F, MAP4K1, NFATC4, ELK4, PRKX, CACNB1, RPS6KA3, TNFRSF1A, PRKACG, FGF22, NF1, GNA12, MAP2K5, TAOK2, CACNG5, MAP2K3, GNG12, NLK, RASGRP2, MAPK8IP3, IL1R1,
PLA2G12A, CACNA1D, PLA2G6, CACNA2D1, AKT1, RPS6KA5, MAPK11, HSPA1B, MAP3K12, MAP2K4, MAPK8, RASGRP1, TGFB1, FGF8, PDGFRB, TRAF2, MAPK14

Further genes annotated to more specific terms (30):
- ADM (adrenomedullin)
- ARAF (A-Raf proto-oncogene, serine/threonine kinase)
- ATM (ATM serine/threonine kinase)
- BNIP2 (BCL2 interacting protein 2)
- CALM1 (calmodulin 1)
- CALM2 (calmodulin 2)
- CALM3 (calmodulin 3)
- CAMK2B (calcium/calmodulin dependent protein kinase II beta)
- CCM2 (CCM2 scaffold protein)
- CDON (cell adhesion associated, oncogene regulated)
- DLK1 (delta like non-canonical Notch ligand 1)
- DUSP19 (dual specificity phosphatase 19)
- GPER1 (G protein-coupled estrogen receptor 1)
- IRF1 (interferon regulatory factor 1)
- KSR1 (kinase suppressor of ras 1)
- KSR2 (kinase suppressor of ras 2)
- MAP3K10 (mitogen-activated protein kinase kinase kinase 10)
- MAP3K21 (mitogen-activated protein kinase kinase kinase 21)
- MAP3K9 (mitogen-activated protein kinase kinase kinase 9)
- PEBP1 (phosphatidylethanolamine binding protein 1)
- PPM1D (protein phosphatase, Mg2+/Mn2+ dependent 1D)
- PRKCD (protein kinase C delta)
- PTK2B (protein tyrosine kinase 2 beta)
- RAPGEF1 (Rap guanine nucleotide exchange factor 1)
- S1PR1 (sphingosine-1-phosphate receptor 1)
- SH2D2A (SH2 domain containing 2A)
- SMAD1 (SMAD family member 1)
- SPAG9 (sperm associated antigen 9)
- TXN (thioredoxin)
- WNK1 (WNK lysine deficient protein kinase 1)

Pathway: mitogen activated protein kinase signaling pathway
The mitogen-activated protein kinase pathway groups several serine/threonine protein kinase mediated cascades in response to a number of extracellular stimuli. A characteristic feature of these cascades is the presence of at least three kinases in series leading to the activation of a multifunctional MAP kinase.
Identifier: PW:0000007
Parent terms: is a signaling pathway; is a serine/threonine-specific kinase mediated signaling pathway
Child terms with annotated genes: the extracellular signal-regulated Raf/Mek/Erk signaling pathway (30); stress-regulated MAPK signaling pathway (69); altered mitogen activated protein kinase pathway (6); Erk5 MAPK signaling pathway (6)
